GO term: termination of RNA polymerase II transcription
Species: Canis lupus familiaris
Database: Gene Ontology annotations
Description: A transcription termination process that completes the production of a primary RNA polymerase II transcript.
Identifier: GO:0006369
Synonyms: RNA 3'-end formation by RNA polymerase II; RNA polymerase II transcription termination; transcription termination from Pol II promoter; transcription termination from RNA polymerase II promoter
Parent terms: is a DNA-templated transcription termination; part of transcription by RNA polymerase II
Child terms with annotated genes: termination of RNA polymerase II transcription, poly(A)-coupled (2)
Aspect: biological process
Evidence codes: IBA biological aspect of ancestor; IEA electronic annotation

Genes annotated directly (1):
- SETX (senataxin): involved in, IBA; IEA

Genes annotated directly: involved in, IEA (4):
MAZ, MED18, XRN2, PCF11

Genes annotated directly: involved in, IBA (4):
A0A8I3NJH8 A0A8I3PB68 A0A8I3PWM5 POLR2A

Further genes annotated to more specific terms (1):
SCAF8
